Organism: Homo sapiens
Source: Harmonizome
Protein-protein interactions from low-throughput or high-throughput studies aggregated by Pathway Commons from the following databases: Reactome, NCI Pathways, PhosphoSite, HumanCyc, HPRD, PANTHER, DIP, BioGRID, IntAct, BIND, Transfac, MiRTarBase, Drugbank, Recon X, Comparative Toxicogenomics Database, and KEGG

ZNF846: CUL5, UBC
  zinc finger protein 846.  (NCBI Entrez Gene Database, 162993)
CCDC89: BMPR2, NRF1
  coiled-coil domain containing 89.  (NCBI Entrez Gene Database, 220388)
MROH2B: UBC, UGP2
  maestro heat-like repeat family member 2B.  (NCBI Entrez Gene Database, 133558)
MROH5: ASGR2
  maestro heat-like repeat family member 5.  (NCBI Entrez Gene Database, 389690)
CCDC68: RPS21, RPSA
  coiled-coil domain containing 68.  (NCBI Entrez Gene Database, 80323)
ZNF701: HNF4A, NRF1, UBC
  zinc finger protein 701.  (NCBI Entrez Gene Database, 55762)
AMIGO2: AMIGO1, AMIGO3, CACNA1A, UBC
  adhesion molecule with Ig-like domain 2.  (NCBI Entrez Gene Database, 347902)
CCDC34: HNF4A
  coiled-coil domain containing 34.  (NCBI Entrez Gene Database, 91057)
CCDC71: EED, H3-3A, UBC, UBD
  coiled-coil domain containing 71.  (NCBI Entrez Gene Database, 64925)
KRT222: KDM1A
  keratin 222, type II.  (NCBI Entrez Gene Database, 125113)
CCDC67: CCDC85B, DGCR6, IFIT3
  coiled-coil domain containing 67.  (NCBI Entrez Gene Database, 159989)
CDC123: ABI1, HNF4A, TPM3, UBC, ZNF512B
  cell division cycle 123.  (NCBI Entrez Gene Database, 8872)
CCDC42: TSC22D4, UBC, ZBTB1
  coiled-coil domain containing 42.  (NCBI Entrez Gene Database, 146849)
CTAGE15: UBC
  CTAGE family, member 15.  (NCBI Entrez Gene Database, 441294)
CCDC71L: UBC
  coiled-coil domain containing 71-like.  (NCBI Entrez Gene Database, 168455)
CCDC171: NRF1
  coiled-coil domain containing 171.  (NCBI Entrez Gene Database, 203238)
LDHC: BRCA1, LIG4, MAPK7, RBL2, SUMO2
  lactate dehydrogenase C. Lactate dehydrogenase C catalyzes the conversion of L-lactate and NAD to pyruvate and NADH in the final step of anaerobic glycolysis. LDHC is testis-specific and belongs to the lactate dehydrogenase family. Two transcript variants have been detected which differ in the 5' untranslated region. [provided by RefSeq, Jul 2008] (NCBI Entrez Gene Database, 3948)
ZNF527: NRF1
  zinc finger protein 527.  (NCBI Entrez Gene Database, 84503)
RNF133: UBE2H, UBE2I
  ring finger protein 133. The protein encoded by this gene contains a RING finger domain, a motif present in a variety of functionally distinct proteins and known to be involved in protein-protein and protein-DNA interactions. This gene has no intron. [provided by RefSeq, Jul 2008] (NCBI Entrez Gene Database, 168433)
CD300C: GOPC, MED20, MEST
  CD300c molecule. The CMRF35 antigen, which was identified by reactivity with a monoclonal antibody, is present on monocytes, neutrophils, and some T and B lymphocytes (Jackson et al., 1992 [PubMed 1349532]).[supplied by OMIM, Mar 2008] (NCBI Entrez Gene Database, 10871)
R3HDM4: UBC
  R3H domain containing 4.  (NCBI Entrez Gene Database, 91300)
GPR25: MAP3K7
  G protein-coupled receptor 25. This gene is intronless and encodes a member of the G-protein coupled receptor 1 family. G-protein coupled receptors are membrane proteins which activate signaling cascades as a response to extracellular stress. This gene has been linked to arterial stiffness. [provided by RefSeq, Nov 2012] (NCBI Entrez Gene Database, 2848)
GPR52: HNF4A, POT1
  G protein-coupled receptor 52. Members of the G protein-coupled receptor (GPR) family play important roles in signal transduction from the external environment to the inside of the cell.[supplied by OMIM, Jul 2002] (NCBI Entrez Gene Database, 9293)
GPR124: DLG1, RYK
  adhesion G protein-coupled receptor A2.  (NCBI Entrez Gene Database, 25960)
SAC3D1: SEM1
  SAC3 domain containing 1.  (NCBI Entrez Gene Database, 29901)
OFCC1: KDM1A, PRMT1, PRMT8, ZDHHC17
  orofacial cleft 1 candidate 1.  (NCBI Entrez Gene Database, 266553)
GPR61: APP
  G protein-coupled receptor 61. This gene belongs to the G-protein coupled receptor 1 family. G protein-coupled receptors contain 7 transmembrane domains and transduce extracellular signals through heterotrimeric G proteins. The protein encoded by this gene is most closely related to biogenic amine receptors. [provided by RefSeq, Jul 2008] (NCBI Entrez Gene Database, 83873)
B3GALNT2: FBXO6, NRF1, UBC
  beta-1,3-N-acetylgalactosaminyltransferase 2. This gene encodes a member of the glycosyltransferase 31 family. The encoded protein synthesizes GalNAc:beta-1,3GlcNAc, a novel carbohydrate structure, on N- and O-glycans. Alternatively spliced transcript variants that encode different isoforms have been described. [provided by RefSeq, Mar 2013] (NCBI Entrez Gene Database, 148789)
GPR1: GNAI1, TPST1, TPST2
  G protein-coupled receptor 1.  (NCBI Entrez Gene Database, 2825)
GPR17: GNA13
  G protein-coupled receptor 17.  (NCBI Entrez Gene Database, 2840)

Collection: Pathway Commons Protein-Protein Interactions
